Organism: Homo sapiens
Source: miEAA, miRWalk GO mature

microRNAs (3):
- hsa-miR-335-5p
- hsa-miR-320a-3p
- hsa-miR-26b-5p

microRNA set: GO0008343 adult feeding behavior
